# SPART

Organism: Homo sapiens
Source: miEAA, miRTarBase mature

microRNAs (38):
- hsa-miR-5190
- hsa-miR-6769a-5p
- hsa-miR-1468-3p
- hsa-miR-6769b-5p
- hsa-miR-548g-5p
- hsa-miR-548aj-5p
- hsa-miR-583
- hsa-miR-4295
- hsa-miR-4305
- hsa-miR-197-3p
- hsa-miR-301a-3p
- hsa-miR-4671-3p
- hsa-miR-6507-3p
- hsa-miR-4524b-3p
- hsa-miR-5702
- hsa-miR-937-5p
- hsa-miR-548aw
- hsa-miR-4790-3p
- hsa-miR-548f-5p
- hsa-miR-4473
- hsa-miR-6783-5p
- hsa-miR-4662a-5p
- hsa-miR-301b-3p
- hsa-miR-654-5p
- hsa-miR-103b
- hsa-miR-130b-3p
- hsa-miR-4668-5p
- hsa-miR-1257
- hsa-miR-19b-3p
- hsa-miR-130a-3p
- hsa-miR-548x-5p
- hsa-miR-4697-3p
- hsa-miR-454-3p
- hsa-miR-4276
- hsa-miR-92a-2-5p
- hsa-miR-3666
- hsa-miR-19a-3p
- hsa-miR-541-3p
